Organism: Homo sapiens
Source: ChEA3 tissue library, retina
Content: genes co-expressed with the factor in samples of this tissue

Co-expressed genes (300):
DRC3 ZNF844 C22orf39 AFF1 BCAS3 ARHGEF9 FAM107A HYDIN ZNF747 RAB3IP IQCK ARNT LRRC37A2 BPTF ZNF470 PDZD2 ZNF875 CDKL5 ZNF264 PPIP5K1 HELZ TNRC6C LRRC37A3 PIGH RORA
ZNF791 IGSF1 MLYCD MAP3K13 PEX11A FAM124A CTD-2245F17.3 ZNF772 SLC25A44 DLGAP1 TNRC6B ZNF626 LDLRAD4 PHC3 KCNB1 AKNA ALDH2 COBLL1 EIF4ENIF1 SYNJ1 ANKH DYM RP11-624J6.2 ZNF549 AP3S2
PPARA SHROOM2 ZNF790 CDH12 KCNG4 AAK1 PDE4DIP PLXDC1 WDR31 SORL1 ZNF331 MTUS1 PPARGC1B DNAL1 LRRC4C TNR ZNF835 GABRB3 CHURC1 MAPK4 DOK6 SLC38A3 ZNF880 CDH22 WSCD2
GRAP SPARCL1 CLEC16A RNF150 ALPL ATF7IP2 RIC3 ZNF483 NFATC3 SPATA6 NETO1 AC025335.1 LRRC38 NLRC3 PRKN IGF1 HLA-DPB1 NAPG ZC3H6 MED9 ZFP14 FBXL20 ARSG MCF2L2 VRK3
LARGE1 FRY ACAP1 ZNF568 RYR2 ENDOV CYP2J2 EZH1 FBXO36 PCLO SGIP1 FLACC1 FLT1 ATP6V0A1 HLF TMEM220 NDRG2 ZNF624 WDR7 PER3 TSHZ1 RIBC1 CYB5D1 BBS5 ZNF701
HACD3 ZNF555 ZNF516 PODXL RNF157 LRRC57 MEGF11 TCEANC PLEKHM3 CNTNAP2 TMEM50B ATP1A3 TANC2 SORBS2 C18orf32 IQSEC1 ZNF578 CYTH1 IQGAP2 ELMO1 ZNF616 ZNF649 GAREM1 PPP2R2B OMG
FAM149A LMLN ABCG1 USP2 ST8SIA3 HERC3 SLC7A14 SCAMP5 ZNF540 NCOA1 CACNB2 PITPNC1 PDZPH1P CAPN9 FTO SLC24A2 KCNE3 PLEKHB1 HDAC5 SLC24A4 OSBP2 ITSN1 SAMSN1 LMTK1 ZNF385B
CERS4 MEF2C MOXD2P ST3GAL5 AMN1 DSCAML1 STXBP4 PPM1E RNF111 SLC6A11 LYST DYRK1A GNG7 TMED8 PPM1H CCM2L HPS4 PCBP3 ANGEL1 SMARCA2 GRAMD1B VPS53 ADIPOR1 C2CD2L AFF2
PLA2G4C MAPDA LIN7A TTC3P1 RHPN2 IFT22 SEC14L5 GPR179 WWOX CC2D2A ZFP3 NCOR1 PHF12 MAP7 CHST9 INSR USF3 GTPBP1 RYR1 DNAH2 KAT7 ZNF615 CLDN5 SLC12A6 FUT3
CFAP61 HS3ST3B1 ZNF181 TRIM69 VAT1L GIPC3 SECISBP2L RSPH1 CEP192 CFAP77 RP11-515E23.1 ARIH1 CATSPER2 FAM135B RGR ARID3B L3MBTL4 SPRY1 CDC42EP4 LRRC63 NDUFV3 TRAPPC2 CAMK1D CCDC148 PCSK2
PPM1K GAN NSF CIPC ZFR2 USP11 ACOX1 ANKRD12 EIF4E1B PDE8B GNB5 ZNF808 ERN1 GPRC5B WNT8B UNC13B TULP1 KCNC4 NIM1K SCAND2P ZNF429 WDR17 SLC46A3 TOGARAM1 GABRA1
SPI1 HPCAL4 RBM23 WBP2NL ALDH1A2 CPEB1 MYO9A ZNF570 USH1G COG2 RPS6KL1 GPI DNAI4 WNK2 DBP FRMPD1 FOXRED2 CASZ1 RAX2 PACSIN1 ZNF529 GRIK1 CHRNA2 MAGI2 LINS1

Transcription factor: ZNF652 (zinc finger protein 652)
